Organism: Homo sapiens
Source: miEAA, miRTarBase mature

microRNAs (15):
hsa-miR-192-5p, hsa-miR-214-5p, hsa-miR-215-5p, hsa-miR-24-3p, hsa-miR-3677-5p, hsa-miR-383-3p, hsa-miR-4284, hsa-miR-4786-3p, hsa-miR-6079, hsa-miR-6514-3p, hsa-miR-671-5p, hsa-miR-6811-3p, hsa-miR-6828-5p, hsa-miR-6847-3p, hsa-miR-7977

microRNA set: FBXO36
